# autosomal dominant thrombophilia due to protein C deficiency

Organism: Danio rerio
Source: Alliance of Genome Resources disease annotations
Evidence codes: IEA electronic annotation

A thrombophilia characterized by reduced serum levels or impaired activity of PROC and in some patients recurrent venous thrombosis that has material basis in heterozygous mutation in the PROC gene on chromosome 2q14.3.

Associated genes (1):
- proca (protein C (inactivator of coagulation factors Va and VIIIa), a): implicated via orthology, IEA based on PROC (Hsa)

Identifier: DOID:0111909
Synonyms: hereditary thrombophilia due to protein C deficiency, autosomal dominant; PROC Deficiency, Autosomal Dominant; protein C deficiency, autosomal dominant; THPH3
Parent terms: is a Congenital Thrombotic Disease, due to Protein C Deficiency
